# epithelial cell fate commitment

Organism: Sus scrofa
Source: Gene Ontology annotations
Aspect: biological process
Evidence codes: IEA electronic annotation

The process in which the developmental fate of a cell becomes restricted such that it will develop into an epithelial cell.

Genes annotated directly (1):
- CHRD (chordin): involved in, IEA

Further genes annotated to more specific terms (4):
DLL1, NR2F2, PROX1, RARA

Identifier: GO:0072148
Parent terms: is a cell fate commitment; part of epithelial cell differentiation
Child terms with annotated genes: Sertoli cell fate commitment (1); endothelial cell fate commitment (3)
